Pathway: Threonine and 2-Oxobutanoate Degradation
Species: Homo sapiens
Database: SMPDB, Enrichment Map gene sets
Identifier: SMP0000452

Genes (8):
BCKDHA BCKDHB DBT DLD MMUT PCCA PCCB SDS
